Organism: Rattus norvegicus
Source: miEAA, GO Annotations indirect mature

microRNAs (2):
- rno-miR-132-3p
- rno-miR-139-5p

microRNA set: regulation of monoatomic cation transmembrane transport (GO:1904062)
